# DNA replication checkpoint signaling

Organism: Homo sapiens
Source: Harmonizome dataset GO Biological Process Annotations 2025
Set type: biological process
Association: gene-biological process associations from curated gene annotations
Measurement: association by literature curation

Genes (20):
CAMSAP3, CDC45, CDC6, CDT1, CLSPN, DNA2, DONSON, HUS1, HUS1B, MDC1, NAE1, RAD17, RAD9A, RAD9B, SLC25A15, TICRR, TIMELESS, TIPIN, TOPBP1, ZNF830

Link: http://amigo.geneontology.org/amigo/term/GO:0000076
